# Brunet-Wagner neurodevelopmental syndrome

Organism: Drosophila melanogaster
Source: Alliance of Genome Resources disease annotations
Evidence codes: IEA electronic annotation

An autosomal recessive intellectual developmental disorder characterized by infantile hypotonia and severely impaired development affecting both motor and cognitive skills that has material basis in homozygous or compound heterozygous mutation in the RBL2 gene on chromosome 16q12.

Associated genes (2):
- Rbf2 (Retinoblastoma-family protein 2): implicated via orthology, IEA based on RBL2 (Hsa)
- Rbf (Retinoblastoma-family protein): implicated via orthology, IEA based on RBL2 (Hsa)

Identifier: DOID:0061126
Synonyms: BRUWAG
Parent terms: is a autosomal recessive intellectual developmental disorder; is a syndrome; is a Muscle Hypotonia
